# hemoglobin C-beta-thalassemia syndrome

Organism: Homo sapiens
Source: GenCC gene-disease validity submissions

Genes (1):
- HBB (hemoglobin subunit beta): supportive (autosomal recessive, Orphanet) PMID:21886666

Identifier: MONDO:0016490
